Gene list: pi45p2
Species: Homo sapiens
Database: Harmonizome dataset GeneRIF Biological Term Annotations
Set type: biological term
Association: gene-biological term associations from literature-supported statements describing functions of genes
Measurement: association by literature curation

Genes (34):
PIP4K2B, TRPC6, PIP5K1C, AP2M1, VDR, KCNK3, TUT1, AKT1, OCRL, TRPC7, PLCD1, FCGR2A, TRPV1, SYT1, FGF2, TRPM4, AP2B1, CDH1, MCOLN1, PI4KB, TRPV6, PIP5K1A, RPH3A, SPRY2, ESYT3,
CYTH3, CALM1, PTEN, PLCD4, AJUBA, KCNQ3, ESYT2, ESYT1, KCNQ2
